# TET1 (tet methylcytosine dioxygenase 1)

Organism: Homo sapiens
Source: ChEA3 tissue library, adipose
Content: genes co-expressed with the factor in samples of this tissue

Co-expressed genes (300):
ZNF124, ZNF91, ZNF543, ALMS1, ZNF808, CPLANE1, PCDHGA8, ZNF407, SLC60A2, NBEAL1, CEP350, HMBOX1, DLEU1, IRGQ, TULP4, TOR1AIP2, KIAA1958, ERCC6L2, XPNPEP3, HELZ, USF3, ZNF81, RP11-9J18.1, AC096949.1, ZNF714,
SYDE2, MTPAP, ZNF782, ZNF283, DPY19L2P2, ZBED6, KIAA0586, SFXN5, CDK12, RANBP17, PCDHGB8P, MCPH1, DNM1P51, ZNF586, FBXL20, MBD5, KDM5A, ANKRD17, INVS, DNAI4, SRD5A1, ZNF772, TSEN2, KIAA0825, BIRC6,
BDP1, CYP20A1, GPATCH2L, ZNF233, APLF, DNAH14, UBE3D, ZNF544, TMPPE, VPS13B, NMNAT1, ZNF490, ZNF236, CLASP1, ZNF562, XYLB, MTO1, DIP2C-AS1, ZNF141, AFG2A, RP11-648O15.1, ZNF442, SHPRH, CCDC7, KLHL11,
ZNF587B, ZNF555, C12orf60, REST, RRP8, USP6NL, LONP2, RNF168, RP11-10O17.1, PDE12, ESR2, AAK1, NOTCH2NLA, ZBTB3, ZNF106, MTRNR2L1, HOOK3, ATAD2B, ASH1L, ZNF609, MED9, RP11-274B21.1, RP1-76C18.1, OXNAD1, WDFY3,
ZNF674, MED13, DMXL1, EFCAB12, MTRNR2L8, KPNA6, TPH2, ZNF708, MTERF1, APELA, AC090094.1, NOPCHAP1, MAP3K13, RP11-386I23.1, PRDM5, ZNF814, GIGYF2, EYS, SRGAP3, KMT2C, AK9, ZNF484, MTRNR2L10, RP11-454F8.2, HSD17B2,
ABCA1, CCDC169, TRHDE, ZFHX4, ZNF805, MTRNR2L6, CTCFL, SLC22A25, HERC1, RP11-124L9.2, RP11-288K12.1, ITPR2, KCNV1, RDH16, ZNF773, SLC25A51, MTAP, HSPD1P11, SMAD2, ZSCAN5A, SPG11, CFAP251, CDR1, VTI1A, MTRNR2L11,
BCAS4, TTC21B, KIAA2012, GAPVD1, ZRANB3, ALG11, CLEC16A, HECTD1, ANKRD26, ZNF264, LMTK2, RALGAPA1P1, LRIG2, SAR1B, ZNF595, CYP3A5, NBPF2P, ZNF737, SPINK9, GDAP2, ZNF774, ZFYVE26, BAZ2B, ZNF675, POFUT3,
CNOT4, TEX9, TCF20, NBPF9, AC073333.1, CCDC90B, KMT2A, ADAM32, RP11-176H8.1, PCDHGA6, GADL1, TMEM78, AC008072.1, IGFL4, RAB3IP, ACSM2A, RLIMP1, MDM2, XRCC2, ZNF394, ZNF660, AC156455.2, ZNF573, PHF3, ZBTB37,
EFCAB6, ZNF713, KCNB1, ANKRD20A19P, DDHD1, MCM9, EML6, ATP10B, ZNF460, MYCBP2, CCDC171, OTULIN, BPTF, RP11-15J10.8, APC, SBF2, ZNF8, AC016712.1, MAGI2, RPAP2, RAD51B, ZNF605, UGT1A1, ACSBG1, NCOR1,
RP11-536C10.3, PDE6A, ZNF611, RP5-1063M23.3, SULT1C2, MPV17L, MCF2L2, ZNF790, MTRFR, RP11-849H4.2, SBNO1, SPDYE16, MGA, RP11-308D16.2, CCDC30, ZNF426, OPRD1, GLB1L3, RP11-551L14.4, CHD9, HTN1, NAV1, SALL4P1, CNKSR3, CTD-2554C21.2,
ZNF891, PCDHGA5, CHP2, UHRF2P1, MRPS30, PATE4, NF1, POTEC, NDUFS1, ARL17B, MTRNR2L12, ERVW-1, CCDC122, CSMD3, CBX5, ZNF670-ZNF695, TCAF2, TMEM33, CCDC148, ZNF480, BRD10, LIN28A, PUS7L, PGM5P2, CCDC144BP,
MOCS3, MPHOSPH9, FAM227A, C4BPB, ASB3, LRRC57, NRDE2, SLC27A5, PRR4, SPDYE5, CHD6, ZNF121, LARGE1, DIP2B, TBC1D32, GALK2, ZNF644, ANKRD36B, AKAP9, HSPA4L, CUBN, HLCS, FUT2, RPS2P44, ZNF462
